Alpha6-Beta4 Integrin Signaling Pathway Mus musculus WP488
Mus musculus, Enrichr library WikiPathways 2016

Set type: genes taking part in a curated pathway
Resource: http://www.wikipathways.org/index.php/Download_Pathways

Genes (64):
Abl1 Akt1 Ar Bad Casp3 Cd151 Cdkn1a Clca1 Clca2 Dsp Egfr Eif4e Eif4ebp1 Eif6 Erbb2 Erbin Fyn Grb2 Irs1 Irs2 Itga6 Itgb4 Lama1 Lama2 Lama3
Lama5 Lamb1 Lamb2 Lamb3 Lamc1 Lamc2 Met Mmp7 Mst1r Mtor Ntn1 Pik3ca Pik3cb Pik3cd Pik3cg Pik3r1 Pik3r2 Pik3r3 Pak1 Plec Prkca Prkcd Ptk2 Rac1 Rhoa
Rpsa Rtkn Sfn Shc1 Smad2 Smad3 Src Trp73 Vim Yes1 Ywhab Ywhae Ywhah Ywhaz
